intermembrane phospholipid transfer
Escherichia coli K-12, Gene Ontology annotations

The transport of phospholipids between membranes in which a phospholipid molecule is transported through an aqueous phase from the outer leaflet of a donor membrane to the outer leaflet of an acceptor membrane.

Identifier: GO:0120010
Parent terms: is a phospholipid transport; is a intermembrane lipid transfer
Aspect: biological process
Evidence codes: EXP inferred from experiment; IBA biological aspect of ancestor; IDA direct assay

Genes annotated directly (7):
- mlaA (intermembrane phospholipid transport system - outer membrane lipoprotein MlaA): acts upstream of or within, IDA PMID:26314242 | involved in, IBA
- mlaB (intermembrane phospholipid transport system protein MlaB): acts upstream of or within, IDA PMID:33199922 | involved in, IBA
- mlaC (intermembrane phospholipid transport system - periplasmic binding protein): acts upstream of or within, IDA PMID:28388411 | involved in, IBA
- mlaD (intermembrane phospholipid transport system, substrate binding protein MlaD): acts upstream of or within, IDA PMID:33199922 | involved in, IBA
- mlaE (intermembrane phospholipid transport system, integral membrane subunit MlaE): acts upstream of or within, IDA PMID:33199922
- mlaF (intermembrane phospholipid transport system, ATP binding subunit MlaF): acts upstream of or within, IDA PMID:33199922 | involved in, IBA
- ompC (outer membrane porin C): acts upstream of or within, EXP PMID:26314242
